# positive regulation of transcription from RNA polymerase II promoter in response to oxidative stress (GO:0036091)

Organism: Homo sapiens
Source: miEAA, GO Annotations indirect mature

microRNAs (4):
hsa-miR-1283, hsa-miR-196b-5p, hsa-miR-214-3p, hsa-miR-342-3p
